Organism: Homo sapiens
Source: Enrichr library Virus-Host PPI P-HIPSTer 2020
Set type: human proteins that interact, or are predicted to interact, with a virus or viral protein
Resource: http://phipster.org/

Genes (11):
- ATM (ATM serine/threonine kinase)
- B2M (beta-2-microglobulin)
- GRB2 (growth factor receptor bound protein 2)
- HLA-DMA (major histocompatibility complex, class II, DM alpha)
- NMT1 (N-myristoyltransferase 1)
- SQSTM1 (sequestosome 1)
- SRC (SRC proto-oncogene, non-receptor tyrosine kinase)
- STAT1 (signal transducer and activator of transcription 1)
- STAT3 (signal transducer and activator of transcription 3)
- UBC (ubiquitin C)
- UBD (ubiquitin like modifier D)

Gene list: Echovirus E13 VP4
